# regulation of protein import into nucleus

Organism: Macaca mulatta
Source: Gene Ontology annotations
Aspect: biological process
Evidence codes: IEA electronic annotation

Any process that modulates the frequency, rate or extent of movement of proteins from the cytoplasm to the nucleus.

Genes annotated directly (2):
- CHP2 (calcineurin like EF-hand protein 2): involved in, IEA
- CHP1 (calcineurin like EF-hand protein 1): involved in, IEA

Further genes annotated to more specific terms (36):
ZC3H12A, IPO5, RBM22, YWHAE, PIK3R2, PTPN22, UFM1, HCLS1, MAVS, AKT1, ZPR1, TARDBP, PIK3R1, CDH1, UBR5, LEP, TPR, FLNA, CD36, ECT2, DMAP1, HYAL2, PRKD1, EP300, YWHAB,
JUP, FERMT1, NFKBIA, TRIM28, TGFB1, APOD, PRKCD, RAB23, HDAC3, MDFIC, BAG3

Identifier: GO:0042306
Synonyms: regulation of protein import into cell nucleus; regulation of protein transport from cytoplasm to nucleus; regulation of protein-nucleus import
Parent terms: is a regulation of intracellular protein transport; is a regulation of nucleocytoplasmic transport; is a regulation of protein localization to nucleus
Regulates: regulates protein import into nucleus
Child terms with annotated genes: positive regulation of protein import into nucleus (28); negative regulation of protein import into nucleus (10)
